microRNA set: tau protein binding (GO:0048156)
Species: Rattus norvegicus
Database: miEAA, GO Annotations indirect mature

microRNAs (2):
rno-miR-187-3p, rno-miR-1-3p
